FERD3L (Fer3 like bHLH transcription factor)
Homo sapiens, ChEA3 tissue library, muscle

Content: genes co-expressed with the factor in samples of this tissue

Co-expressed genes (300):
NR0B1 GFRA3 REN FAM163B IGDCC3 KDR PAX2 TLX1 LIN28A LTB CRHBP SLC39A2 RP11-144A16.3 SALL4 AC078899.4 CNTNAP2 SELENOV RP11-1H8.6 RP11-736N17.11 TDO2 HTR1E CELSR3 EVX2 CYB5A TLE3
RP5-1155K23.4 FREM1 EFNA2 DSC2 SULT1C4 CDX2 KIF26A LIN28B LIMD2 URAD SUMO2P5 HOXD12 SP6 RP11-265D20.1 MCHR1 EVX1 GULP1 WDR86 SLC22A2 LINGO2 HOXB8 BIK APCDD1 FIGNL2 PRMT2IP
LAMC3 KCNQ2 PELI1 FEV SH3BP1 SOX14 NTRK2 UNC5C IGLON5 PLPPR5 UNC5A COL26A1 SSC4D ELFN1 NR5A1 FOXP4 C19orf84 RP11-420K14.3 LRFN5 TBXT SALL3 TENM4 SEPTIN6 DPPA2 TBX4
NUAK2 PRR35 MMP28 BST2 CLIP2 BNIP3P9 TSHZ1 TTLL8 GNG8 CRYGEP DSG2 ZSCAN10 TNN DNMT3B TRAFD1 ENTREP2 TFAP2C THSD7B F2RL1 TVP23C-CDRT4 CYP2A13 NCOR1P3 PRAC1 RERG IGFBP3
ETS1 NKX3-1 IL4I1 MEIS3P2 CPA1 BAHCC1 KRTAP5-3 IL2RB TRIM71 LYZL1 RPL29P19 ZNF726 SLC32A1 PRAC2 TBX3 CRB2 BAMBI GALNT8 AC009014.3 TSPAN18 HOXA1 MYO6 GNG2 LEF1 BATF
DNAJA1P1 ENTPD3 MDK ZIC3 TMEFF1 TNFAIP2 FBN3 HMX1 RP11-463C8.4 ARSL TNF ABCA4 MSX1 ALOX15 NDNF TIAM1 MERTK BPNT2 AFAP1L2 FOXA3 DLL3 ADCY8 LRRC75B SLC27A3 FMNL3
KIF5C SLITRK3 MDFI HPS3 RSPO4 TNFSF15 CBX2 SNCAIP NET1 SHISAL2B PDZD4 SLC5A4 NUDT10 SPIN4 HOXB13 FLI1 ACP3 REM2 EBI3 LINGO1 CNTFR RP11-500M10.1 ARHGEF3 APBA2 CRIPTOP7
MSANTD3-TMEFF1 GPR20 TSPAN11 INAVA BANF1P2 NLGN4X EBF4 STRA6 CD69 HOXD11 BAIAP3 FSCN1 BMF ADARB2 ZFP36L1 COLEC12 CCDC178 DOCK6 OR2W5 RP11-757F18.3 DLG4 TEK ISM1 BLMH KLF3
BRWD1P2 KRTAP5-5 CYP26A1 EFNB1 DIO3 ARID3A MAFB COL4A6 ZDHHC22 CHSY1 NINL TUBB2B CPXM1 OR5AO1P SERPINB9 CPNE2 HS3ST3B1 LDB2 NBPF8 BCRP6 AKAP4 SLC16A9 PRTG TNC ASIC2
GGT1 IGF2BP1 SEPTIN9 COX5BP6 CTBP2 N4BP2 HIC2 FOXO3B GAD1 AVP MEST CDH10 TTLL4 SHC2 NEURL3 ROBO2 TRAV18 FZD10 CRABP2 GPSM3 CD40 FAM163A HNRNPA1 NID2 SULT4A1
RAB3C ZNF318 ZNF697 NFKB2 PRSS3P4 RP11-56B16.2 FGD5 RP11-59K5.1 OR8Q1P PALD1 RP11-378I6.3 COX6A1P3 PGGHG DLK2 SPRY4 H3-3B ZNF516 EIF3E ARAP3 HAND1 P2RY1 PTPN13 CCDC33 VANGL2 GBGT1
NRG3 MAD2L2 PHF21B TCF7L1 ADORA2A C18orf54 KLHDC8A FGFR2 CUL7 FAM110B UGT2B11 AP000344.4 EXOC3L1 F7 MTA3 CMTM3 ETV3 LIM2 RP11-726G23.2 KIF21B RPP25 KCNMB4 RANP2 NHLH2 E2F5
